Organism: Homo sapiens
Source: Rat Genome Database disease ontology annotations
Evidence codes: IAGP association of genotype and phenotype

Genes annotated directly (1):
- CHD3 (chromodomain helicase DNA binding protein 3): IAGP from ClinVar; IAGP from OMIM; IAGP from ClinVar PMID:22495309; 4 more

Disease: Snijders Blok-Campeau syndrome
An autosomal dominant intellectual developmental disorder characterized by global developmental delay with delayed speech acquisition, impaired intellectual development of variable severity, and hypotonia that has material basis in heterozygous mutation in the CHD3 gene on chromosome 17p13.
Identifier: DOID:0070668
Synonyms: CHD3-RELATED CONDITION; CHD3-RELATED DISORDER; IDDMSF; INTELLECTUAL DEVELOPMENTAL DISORDER WITH MACROCEPHALY, SPEECH DELAY, AND DYSMORPHIC FACIES; SNIBCPS
Parent terms: is a autosomal dominant intellectual developmental disorder; is a Facies; is a Macrocephaly; is a Language Development Disorders
